trichodontoosseous syndrome
Mus musculus, Alliance of Genome Resources disease annotations

A syndrome characterized by curly kinky hair at birth, enamel hypoplasia, taurodontism, thickening of cortical bones and variable expression of craniofacial morphology that has material basis in heterozygous mutation in the DLX3 gene on chromosome 17q21.33.

Identifier: DOID:0111565
Synonyms: TDO; TDO syndrome; tricho-dento-osseous syndrome
Parent terms: is a autosomal dominant disease; is a syndrome; is a hair disease; is a dental enamel hypoplasia; is a Craniofacial Abnormalities
Evidence codes: IEA electronic annotation

Associated genes (1):
- Dlx3 (distal-less homeobox 3): implicated via orthology, IEA based on DLX3 (Hsa)
